Organism: Homo sapiens
Source: Enrichr library PFOCR Pathways 2023
Set type: genes read from a pathway figure of a published paper
Resource: https://pfocr.wikipathways.org/

Genes (9):
DOCK1 FBN1 FOXO1 GAB2 OLFM4 PLAGL2 PTEN SMAD2 TWF1

Set: PMC6971376 F4
Study: PMC6971376
